Mirna-induced silencing complex (miRISC)
Drosophila melanogaster, FlyBase gene groups

Identifier: FBgg0001801

Members (2):
- gw (gawky)
- AGO1 (Argonaute-1)
